# DNA double-strand break processing involved in repair via single-strand annealing

Organism: Gallus gallus
Source: Gene Ontology annotations
Aspect: biological process
Evidence codes: IBA biological aspect of ancestor; IEA electronic annotation

The 5' to 3' exonucleolytic resection of the DNA at the site of the break to form a 3' single-strand DNA overhang that results in the repair of a double strand break via single-strand annealing.

Genes annotated directly (5):
- HELQ (helicase, POLQ-like): involved in, IBA; IEA
- RAD52 (RAD52 homolog, DNA repair protein): involved in, IEA
- RBBP8 (RB binding protein 8, endonuclease): involved in, IBA; IEA
- RNF138 (ring finger protein 138): involved in, IBA; IEA
- SLX4 (SLX4 structure-specific endonuclease subunit homolog): involved in, IEA

Identifier: GO:0010792
Parent terms: is a DNA double-strand break processing; part of double-strand break repair via single-strand annealing
